Organism: Homo sapiens
Source: Enrichr library Rummagene kinases
Set type: gene sets mined from supplementary tables of open-access papers
Resource: https://rummagene.com/

Genes (213):
ABCB5 ACAN ACTG2 ACVR2A ADAM33 ADGRD1 AGFG2 AKAP9 AKR1B1 ANGPT4 ANK3 ANO4 APOB APOL1 APOL2 AR ASGR1 AVPR1A B4GALT6 BCL2L1 BMI1 C7 CD151 CD1D CD302
CD38 CD40 CDKN1A CEMIP CEP290 CERS4 CLEC3B COL12A1 COL7A1 COMMD3-BMI1 CRISPLD2 CRYAB CYP19A1 CYP7B1 DAB1 DNASE1L1 DUSP1 DUSP2 DYNC1I1 EEF1A2 EFS EGFL6 ELMO1 ENC1 ENPP4
ENPP5 EPHB3 EPHX2 ETS2 EZR F3 FAM111A FAM171A2 FMO1 FOXC2 FRAS1 FZD3 GABRA5 GABRE GADD45A GDI1 GLIS1 GLYCTK GNG11 GPC1 GPM6B GPRC5C GRB14 GSN H1-3
HAPLN1 HIGD1A HNRNPA2B1 HNRNPA3 HOPX HSPB6 HSPB7 HTRA4 IER3IP1 IGF1 IGF2BP1 IGF2BP3 IGSF10 IGSF8 IL17RC IL17RE IL33R IL6 ISM1 ITGA3 KAZALD1 KCNAB1 KIT KLHL31 L3MBTL1
LARP6 LBHD1 LEP LGI4 LIN7A LRFN4 LRRC4C LRRC58 MAF MALT1 MBNL2 MET MICALL1 MMP17 MOXD1 MTUS1 MX1 MX2 MYCL MYCLP1 MYH2 N4BP2 NCKAP5 NHLH1 NTN4
OLFM2 OLFML1 OSTN PABPN1 PCDH9 PCMTD2 PDE3A PFKL PI15 PLXDC2 PNMA8B POPDC3 POSTN PSPH PYGB RAMP1 RARRES2 RASL11A RBMS3 RC3H1 RGCC RGS19 RGS20 RNPEP RPA2
RUNX1T1 SAA1 SAA2 SAMTOR SCN3A SCN9A SCRN2 SCUBE3 SDK1 SEMA3D SEPTIN9 SERPINB9 SFRP2 SFRP4 SIPA1L1 SLC16A12 SLC24A3 SLC35A3 SLC7A13 SLC7A2 SLCO4C1 SMPDL3A SNRPE SPATA13 SPOCD1
SRGN SRSF10 ST6GALNAC2 STMN2 STON2 TAFA2 TBC1D1 TCF21 TCF4 TERF1 TGFBR1 TLR3 TMED7 TMED7-TICAM2 TMEM119 TMEM165 TMEM168 TMEM243 TNFRSF10A TNFRSF10B TNFRSF10C TNFRSF10D TPM2 TRIL TRIM63
TRIM71 TRIOBP TSPAN1 TSPO TTC14 UTP20 WDR41 XRCC1 ZDHHC20 ZNF423 ZNF521 ZNF704 ZRANB2

Gene set: PMC6308911-mmc1.xlsx-DEG IR IGH NGH-Gene ID INSR
Study: PMC6308911
